microRNA set: AGCAGCG
Species: Sus scrofa
Database: miEAA, miRBase Seed family mature

microRNAs (1):
ssc-miR-503
